Dystonia 6 torsion
Homo sapiens, Enrichr library Rare Diseases AutoRIF Gene Lists

Set type: genes associated with a disease
Resource: https://amp.pharm.mssm.edu/geneshot/

Genes (32):
DBH, HSPA8, C2, COIL, LOX, ATP1A3, RNASEH2B, GPI, DCN, CIZ1, TOR1AIP2, ITCH, THAP1, PIP, SNCA, REN, POLE, RHO, CIT, PRKN, PTS, SLC6A3, TOR1B, TREX1, GNAL,
MARS1, CCS, AK1, HTT, SGCE, TOR1A, GCH1
